Organism: Macaca mulatta
Source: Gene Ontology annotations
Aspect: biological process
Evidence codes: IBA biological aspect of ancestor; IEA electronic annotation

Genes annotated directly (3):
- AKAP6 (A-kinase anchoring protein 6): involved in, IBA
- CALML3 (calmodulin like 3): involved in, IBA
- F6ZX97: involved in, IBA

Genes annotated directly: involved in, IEA (11):
A0A5F8APL3, CALM3, CASQ2, CLIC2, FKBP1B, GSTM4, JPH1, JPH2, JPH3, JPH4, SRI

Further genes annotated to more specific terms (6):
CALM2, ANK2, FKBP1A, RYR2, CASQ1, CALM1

GO term: regulation of release of sequestered calcium ion into cytosol by sarcoplasmic reticulum
Any process that modulates the rate, frequency or extent of release of sequestered calcium ion into cytosol by the sarcoplasmic reticulum, the process in which the release of sequestered calcium ion by sarcoplasmic reticulum into cytosol occurs via calcium release channels.
Identifier: GO:0010880
Parent terms: is a regulation of release of sequestered calcium ion into cytosol
Regulates: regulates release of sequestered calcium ion into cytosol by sarcoplasmic reticulum
Child terms with annotated genes: regulation of cardiac muscle contraction by regulation of the release of sequestered calcium ion (10); regulation of skeletal muscle contraction by regulation of release of sequestered calcium ion (3)
